Gene set: COY1
Organism: Saccharomyces cerevisiae
Source: YeastEnrichr library PPI Hubs BioGRID 2018
Set type: interaction partners of the named gene

Genes (123):
- APL3 (Apl3p)
- ARE1 (sterol acyltransferase)
- ARR1 (Arr1p)
- ASF2 (Asf2p)
- ATG1 (serine/threonine protein kinase ATG1)
- ATG11 (autophagy protein ATG11)
- ATG13 (serine/threonine protein kinase regulatory subunit ATG13)
- ATG14 (Atg14p)
- ATG2 (Atg2p)
- ATG23 (Atg23p)
- ATG27 (Atg27p)
- ATG8 (ubiquitin-like protein ATG8)
- ATG9 (autophagy protein ATG9)
- BBP1 (Bbp1p)
- BDF1 (chromatin-binding protein BDF1)
- BFR1 (Bfr1p)
- BLI1 (Bli1p)
- BMS1 (GTPase BMS1)
- CCR4 (CCR4-NOT core exoribonuclease subunit CCR4)
- CDC3 (septin CDC3)
- CIK1 (Cik1p)
- CNM67 (Cnm67p)
- COY1 (CCAAT displacement transcription factor COY1)
- CTF19 (Ctf19p)
- DHH1 (DExD/H-box ATP-dependent RNA helicase DHH1)
- DIA4 (putative serine--tRNA ligase DIA4)
- DID2 (Did2p)
- DID4 (ESCRT-III subunit protein DID4)
- EAF1 (Eaf1p)
- ENP2 (ribosome biosynthesis protein ENP2)
- FAR10 (Far10p)
- FAR3 (Far3p)
- FMP27 (Fmp27p)
- GCN20 (putative AAA family ATPase GCN20)
- GCN4 (amino acid starvation-responsive transcription factor GCN4)
- GIM3 (tubulin-binding prefolding complex subunit GIM3)
- GTA1 (Gta1p)
- GYP5 (GTPase-activating protein GYP5)
- HDA2 (Hda2p)
- INH1 (ATPase inhibitor)
- IPI3 (chromatin-binding/pre-rRNA-processing protein IPI3)
- JJJ1 (Jjj1p)
- KAR2 (Hsp70 family ATPase KAR2)
- KEL1 (Kel1p)
- KIN3 (serine/threonine protein kinase KIN3)
- LAM4 (Lam4p)
- LHS1 (Hsp70 family chaperone LHS1)
- MAD1 (coiled-coil domain-containing protein MAD1)
- MDV1 (Mdv1p)
- MET4 (Met4p)
- MPC54 (Mpc54p)
- MPS2 (Mps2p)
- MUM2 (Mum2p)
- MYO1 (myosin 1)
- NET1 (Net1p)
- NGG1 (histone acetyltransferase NGG1)
- NHP10 (Nhp10p)
- NIP1 (translation initiation factor eIF3 core subunit c)
- NIP100 (Nip100p)
- NNF1 (MIND complex subunit NNF1)
- NNF2 (Nnf2p)
- NOC3 (Noc3p)
- NOP53 (Nop53p)
- NUF2 (kinetochore-associated Ndc80 complex subunit NUF2)
- PEA2 (Pea2p)
- PEP7 (phosphatidylinositol-3-phosphate binding protein)
- PKC1 (protein kinase C)
- PUF2 (Puf2p)
- PUF3 (mRNA-binding protein PUF3)
- RBL2 (Rbl2p)
- REA1 (AAA family ATPase midasin)
- REC107 (Rec107p)
- RGD1 (GTPase-activating protein RGD1)
- RPC53 (DNA-directed RNA polymerase III subunit C53)
- RPT5 (proteasome regulatory particle base subunit RPT5)
- RQC2 (Rqc2p)
- RRP17 (rRNA-processing protein RRP17)
- RSM22 (tRNA methyltransferase RSM22)
- RUD3 (Rud3p)
- SEC13 (GTPase-activating protein SEC13)
- SEC23 (GTPase-activating protein SEC23)
- SEC24 (COPII subunit SEC24)
- SEC9 (Sec9p)
- SES1 (serine--tRNA ligase SES1)
- SET2 (histone methyltransferase SET2)
- SGM1 (Sgm1p)
- SGO1 (Sgo1p)
- SKN7 (kinase-regulated stress-responsive transcription factor SKN7)
- SMY1 (Smy1p)
- SNF7 (ESCRT-III subunit protein SNF7)
- SNX4 (Snx4p)
- SPC105 (kinetochore-microtubule binding complex subunit SPC105)
- SPC19 (Spc19p)
- SPC72 (gamma-tubulin complex subunit SPC72)
- SPP381 (U4/U6-U5 snRNP complex subunit SPP381)
- SPR3 (septin SPR3)
- SSA3 (Hsp70 family ATPase SSA3)
- STB6 (Stb6p)
- SUB1 (chromatin-binding transcription coactivator SUB1)
- SVL3 (Svl3p)
- SWE1 (tyrosine protein kinase SWE1)
- TAF1 (histone acetyltransferase)
- TAF12 (Taf12p)
- TEA1 (Tea1p)
- TSC11 (TORC2 complex subunit TSC11)
- TYE7 (Tye7p)
- ULS1 (translocase ULS1)
- VPS15 (ubiquitin-binding serine/threonine protein kinase VPS15)
- VPS20 (ESCRT-III subunit protein VPS20)
- VPS30 (beclin 1)
- VPS34 (phosphatidylinositol 3-kinase VPS34)
- VPS5 (sorting nexin 1)
- VTA1 (Vta1p)
- YAF9 (YEATS domain-containing protein YAF9)
- YAP5 (Yap5p)
- YAP6 (Yap6p)
- YAP7 (Yap7p)
- YET3 (Yet3p)
- YLR031W (uncharacterized protein)
- YPL216W (uncharacterized protein)
- YSW1 (Ysw1p)
- YTA6 (putative AAA family ATPase YTA6)
- YTA7 (chromatin segregase YTA7)
